Organism: Bos taurus
Source: Gene Ontology annotations
Aspect: molecular function
Evidence codes: IEA electronic annotation; ISS sequence or structural similarity

Genes annotated directly (1):
- AKR1C4: enables, IEA; ISS

GO term: chlordecone reductase activity
Catalysis of the reaction: chlordecone alcohol + NADP+ = chlordecone + H+ + NADPH.
Identifier: GO:0047743
Parent terms: is a oxidoreductase activity, acting on the CH-OH group of donors, NAD or NADP as acceptor
